FANCM-MHF complex
Macaca mulatta, Gene Ontology annotations

A protein complex contains the proteins FANCM and MHF, or their orthologs, plays an essential role in DNA remodeling, protects replication forks, and is conserved in eukaryotes.

Identifier: GO:0071821
Parent terms: is a nuclear protein-containing complex
Aspect: cellular component
Evidence codes: IBA biological aspect of ancestor; IEA electronic annotation

Genes annotated directly (4):
- CENPS (centromere protein S): part of, IBA; IEA
- CENPX (centromere protein X): part of, IBA
- FAAP24 (FA core complex associated protein 24): part of, IEA
- FANCM (FA complementation group M): part of, IEA
